Organism: Drosophila melanogaster
Source: Gene Ontology annotations
Aspect: molecular function
Evidence codes: IPI physical interaction

Genes annotated directly (1):
- Akh: enables, IPI with AkhR PMID:11904407

GO term: adipokinetic hormone receptor binding
Binding to an adipokinetic hormone receptor. Adipokinetic hormones (AKHs) are peptide hormones that are involved in the mobilization of sugar and lipids from the insect fat body during energy-requiring activities such as flight and locomotion. They also contribute to hemolymph sugar homeostasis.
Identifier: GO:0097005
Synonyms: AKH receptor binding
Parent terms: is a peptide hormone receptor binding
